Organism: Homo sapiens
Source: DGIdb

Targets (5):
- DRD2 (dopamine receptor D2): TTD
- CYP2D6 (cytochrome P450 family 2 subfamily D member 6 (gene/pseudogene)): DTC
- ADRA2C (adrenoceptor alpha 2C): agonist; GuideToPharmacology
- ADRA1A (adrenoceptor alpha 1A): agonist; GuideToPharmacology
- ADRA2A (adrenoceptor alpha 2A): agonist; GuideToPharmacology

Compound: NAPHAZOLINE
